Organism: Bos taurus
Source: Gene Ontology annotations
Aspect: cellular component
Evidence codes: IEA electronic annotation; ISS sequence or structural similarity

Genes annotated directly (1):
- FTL (ferritin light chain): located in, IEA; ISS

Genes annotated directly: located in, IEA (12):
LOC104970886 LOC783993 LOC107132075 A0AAA9T4U7 A0ABI0NRW7 CLN3 MAP1LC3A LRRK2 A0A3Q1MM35 A0AAA9TZS7 A0AAA9T9A8 LAMP1

Further genes annotated to more specific terms (5):
- RAB39B (RAB39B, member RAS oncogene family)
- GAA (alpha glucosidase)
- RAB30 (RAB30, member RAS oncogene family)
- STX17 (syntaxin 17)
- RAB39A (RAB39A, member RAS oncogene family)

GO term: autolysosome
A type of secondary lysosome in which a primary lysosome has fused with the outer membrane of an autophagosome or amphisome. It is involved in the second step of autophagy in which it degrades contents with acidic lysosomal hydrolases.
Identifier: GO:0044754
Synonyms: AVd; degrading autophagic vacuole
Parent terms: is a secondary lysosome
Child terms with annotated genes: autolysosome membrane (4); autolysosome lumen (1)
